Relations of Homo sapiens BRAT1 in curated interaction databases, through Pathway Commons

BRAT1 interacts with ADGRG5 (IntAct/BioGRID) [PMID 28514442, 33961781]; ALDH3A2 (BioGRID) [PMID 26186194, 33961781]; APLNR (IntAct/BioGRID) [PMID 28514442, 33961781]; AR (BioGRID) [PMID 32814769]; ATM (IntAct/BioGRID) [PMID 16452482]; AVPR2 (BioGRID) [PMID 33961781]; BRCA1 (IntAct/BioGRID) [PMID 16452482, 24073851]; BRD4 (BioGRID) [PMID 32416067]; CD274 (BioGRID) [PMID 32941674]; CD70 (BioGRID) [PMID 33961781]; CD80 (BioGRID) [PMID 33961781]; CFTR (IntAct) [PMID 26618866]; CHRM4 (IntAct/BioGRID) [PMID 28514442, 33961781]; CIAO2A (BioGRID) [PMID 33961781]; CLEC16A (BioGRID) [PMID 36538041]; COMTD1 (BioGRID) [PMID 33961781]; CUL3 (BioGRID) [PMID 35563538]; CYB5B (BioGRID) [PMID 33961781]; DNAI2 (BioGRID) [PMID 33961781]; EEF1AKMT3 (BioGRID) [PMID 33961781]; ENKD1 (IntAct/BioGRID) [PMID 32296183]; F2RL1 (BioGRID) [PMID 33961781]; FANCA (BioGRID) [PMID 28215707]; FFAR1 (BioGRID) [PMID 33961781]; FPR1 (BioGRID) [PMID 33961781].
BRAT1 interacts with FXYD3 (BioGRID) [PMID 33961781]; FXYD6 (BioGRID) [PMID 33961781]; G3BP1 (BioGRID) [PMID 26777405]; GNAI2 (BioGRID) [PMID 26186194]; GPR17 (BioGRID) [PMID 33961781]; GPR182 (BioGRID) [PMID 33961781]; GPR45 (BioGRID) [PMID 33961781]; GPR55 (BioGRID) [PMID 33961781]; GSTM3 (BioGRID) [PMID 33961781]; HCST (BioGRID) [PMID 33961781]; HNRNPCL2 (BioGRID) [PMID 33961781]; HTR2C (BioGRID) [PMID 33961781]; INF2 (BioGRID) [PMID 33961781]; INTS9 (BioGRID) [PMID 33961781]; KLF11 (IntAct) [PMID 32814053]; KLK15 (BioGRID) [PMID 33961781]; LMBR1L (BioGRID) [PMID 31073040]; LPAR6 (BioGRID) [PMID 26186194, 33961781]; LY86 (BioGRID) [PMID 33961781]; LYPD3 (BioGRID) [PMID 26186194]; MAS1 (BioGRID) [PMID 33961781]; MFSD4A (BioGRID) [PMID 33961781]; MSGN1 (IntAct/BioGRID) [PMID 32296183]; MTOR (BioGRID) [PMID 25657994]; MYC (BioGRID) [PMID 36424410].
BRAT1 interacts with MYSM1 (BioGRID) [PMID 32466590]; NCBP1 (IntAct/BioGRID) [PMID 26496610]; NMI (IntAct/BioGRID) [PMID 32296183]; NPAS1 (BioGRID) [PMID 33961781]; NPRL2 (BioGRID) [PMID 33961781]; NPTN (BioGRID) [PMID 33961781]; NTRK1 (BioGRID) [PMID 25921289]; NXPH3 (BioGRID) [PMID 33961781]; OPRM1 (IntAct/BioGRID) [PMID 28514442, 33961781]; OPTN (BioGRID) [PMID 33545068]; P2RX5 (IntAct/BioGRID) [PMID 28514442, 33961781]; P2RY10 (BioGRID) [PMID 33961781]; P2RY8 (BioGRID) [PMID 26186194, 33961781]; PARP1 (BioGRID) [PMID 35013556]; PHF8 (IntAct/BioGRID) [PMID 26496610]; PLBD1 (BioGRID) [PMID 33961781]; PLEKHA4 (BioGRID) [PMID 31091453]; PPARD (BioGRID) [PMID 33961781]; PSG11 (BioGRID) [PMID 33961781]; PSMD7 (IntAct/BioGRID) [PMID 26186194, 28514442, 33961781]; PTH2R (BioGRID) [PMID 33961781]; RFXANK (BioGRID) [PMID 33961781]; RIGI (BioGRID) [PMID 32513696]; RIN3 (BioGRID) [PMID 32552912]; RNF4 (BioGRID) [PMID 29180619].
BRAT1 interacts with RPTOR (BioGRID) [PMID 25657994]; SLC16A11 (IntAct) [PMID 28666119]; SLC2A1 (BioGRID) [PMID 33961781]; SLC35G1 (BioGRID) [PMID 33961781]; ST8SIA1 (BioGRID) [PMID 26186194]; TAX1BP1 (BioGRID) [PMID 33545068]; TIPARP (BioGRID) [PMID 35439318]; TMEM108 (IntAct/BioGRID) [PMID 28514442, 33961781]; TNFSF13B (IntAct/BioGRID) [PMID 26186194, 28514442, 33961781]; TOP3B (BioGRID) [PMID 35748872]; TPT1 (BioGRID) [PMID 28846114]; TRIM67 (BioGRID) [PMID 36215168]; UBXN6 (BioGRID) [PMID 33961781]; USHBP1 (IntAct/BioGRID) [PMID 32296183]; USP48 (BioGRID) [PMID 22863883, 33903120]; VCP (BioGRID) [PMID 23383273]; VIPR2 (IntAct/BioGRID) [PMID 28514442, 33961781]; WEE2-AS1 (BioGRID) [PMID 36168628].